Organism: Homo sapiens
Source: miEAA, miRBase Seed family mature

microRNAs (2):
hsa-miR-124-3p, hsa-miR-506-3p

microRNA set: AAGGCAC
